Organism: Bos taurus
Source: Gene Ontology annotations
Aspect: biological process
Evidence codes: IBA biological aspect of ancestor

Genes annotated directly (1):
- SCG3 (secretogranin III): involved in, IBA

GO term: protein localization to secretory granule
A process in which a protein is transported to, or maintained in, a location within a secretory granule.
Identifier: GO:0033366
Synonyms: protein localisation in secretory granule; protein localization in secretory granule
Parent terms: is a protein localization to organelle
